paraspeckles (GO:0042382)
Mus musculus, miEAA, GO Annotations indirect mature

microRNAs (10):
mmu-miR-127-3p mmu-miR-712-5p mmu-miR-340-5p mmu-miR-205-5p mmu-miR-26a-5p mmu-miR-34a-5p mmu-miR-34c-5p mmu-miR-9-5p mmu-miR-34b-5p mmu-miR-3084-3p
